microRNA: rno-miR-101b-5p
Species: Rattus norvegicus
Database: miRDB v6.0
Method: targets predicted by MirTarget, scored from 50 to 100; a score above 80 is most likely real

Predicted targets, score 80 to 90 (2):
Cdk8, Rhoj

Predicted targets, score 90 to 100 (1):
Foxa1
